Compound: LUPEOL
Species: Homo sapiens
Database: Probes & Drugs

Targets (5):
- CES2 (carboxylesterase 2): biochemical pActivity 5.72
- ELANE (elastase, neutrophil expressed): inhibitor
- PTPN1 (protein tyrosine phosphatase non-receptor type 1): biochemical pActivity 5.6
- TOP2A (DNA topoisomerase II alpha): inhibitor; biochemical pActivity 4.98
- TOP2B (DNA topoisomerase II beta): inhibitor
